lamin filament
Drosophila melanogaster, Gene Ontology annotations

Any of a group of intermediate-filament proteins that form the fibrous matrix on the inner surface of the nuclear envelope. They are classified as lamins A, B and C.

Identifier: GO:0005638
Synonyms: type V intermediate filament
Parent terms: is a intermediate filament; part of nuclear lamina
Aspect: cellular component
Evidence codes: IDA direct assay; IEA electronic annotation; NAS non-traceable author statement; TAS traceable author statement

Genes annotated directly (2):
- Lam (Lamin): located in, TAS PMID:2492999; IDA PMID:9372441; IEA
- LamC (Lamin C): located in, IDA PMID:9372441; NAS PMID:9665133; IEA
